Organism: Homo sapiens
Source: ChEA3 tissue library, colon
Content: genes co-expressed with the factor in samples of this tissue

Co-expressed genes (300):
SLC25A51P2, VN1R6P, OR7A11P, OR1D2, OR5G4P, RP11-75N20.2, OR4A15, EXTL2P1, AKR1B1P7, NDUFA5P5, AC073143.1, OR5AP1P, RP11-10E6.1, RP11-192B18.1, LRRC34P1, RP11-688D15.2, DEFB116, OR1G1, ARF1P1, RP11-646J21.7, RP11-322L17.1, RP11-983G14.5, ADAM20P2, RP11-393K19.1, RP11-325K19.6,
RP11-753E22.2, RP11-77P16.1, OR4A8, MTND1P6, RP1-59B16.1, OR4K7P, HMGN1P34, AC096553.5, SERBP1P4, RP11-79C23.1, SERPINA7P1, OR8V1P, MTCO2P20, TRAPPC2P2, RP4-609E1.2, OR4A44P, LLNLR-276E7.1, RBM43P1, OR8F1P, KLF3P2, OR4Q3, FRG2JP, RP11-609L3.2, BOLA3P1, RP3-378P9.1,
RP11-61G24.1, HMGB1P47, ZSWIM5P1, TSBP1, RP11-159H10.1, RP11-160H12.3, SSR1P1, RPL23AP56, RP11-313I2.6, TRIM51CP, RP11-861L17.2, OR4F2P, LL0XNC01-116E7.4, RP11-428F18.2, RP11-428G5.6, OR2T32P, RP4-560B9.5, RP11-146P2.1, RP11-54P19.1, OR4K3, FTLP4, RP11-651P23.2, RP1-172I22.1, GLYATL1P4, RP11-482L11.1,
OR6C65, BNIP3P35, MTND4P18, PABPC1P12, RP11-304C12.4, LACRT, AC098614.1, NDUFB4P4, PDSS1P2, NPAP1P6, KRTAP8-1, MIPEPP2, OR11H4, AC010091.1, OR4A50P, AC009480.4, RP11-353J17.3, CTC-447K7.1, MTND6P21, LL22NC03-23C6.15, RAB9BP1, OR10H4, RP11-366M4.8, RP4-753D5.3, NTF6B,
AHCYP3, RP11-421B23.2, RP13-24G8.2, TSEN15P3, RP11-85D18.1, RP11-485B17.3, AC007560.1, RP11-56P9.5, RP1-50A13.1, SETP1, CH17-223I5.1, SAA3P, ACTR3P3, OR8D4, RP11-591L14.2, RP11-339B21.8, ACTR3BP4, VN1R9P, RP11-857B24.2, RP11-289I10.3, OVCH2, SPANXN2, SPATA31F3, GJA10, GNPATP,
RP11-157L3.3, ATG4AP1, FSHR, DNAJC19P1, OR2AS2P, OR13D1, TMEM97P2, SLC9B1P2, RP11-66N5.2, RP11-325O24.2, RP11-497J7.1, APOBEC3AP1, OR11H6, RP11-219G17.6, RP5-981L23.2, OR13Z3P, RP11-779O18.4, AC099799.1, RP13-313G19.2, CHCHD3P2, RP11-175G14.2, OSTCP6, RESP18, RP11-534P19.1, RP11-420J11.1,
OR52A4P, RP11-191L9.5, VENTXP2, GCNT2P1, RP11-5P18.3, DEFB129, RP11-294C11.10, RP13-75G22.1, RPL9P15, HNRNPH1P2, ATP6V0E1P4, GCSHP1, RP11-696N14.3, RP11-366L18.1, RP11-429A20.2, MARK2P14, AC008984.6, SOCS5P1, CTC-830E23.1, CYCSP20, C16orf78, AMMECR1LP1, RP11-536C10.2, RP11-462B18.3, RP11-1081L13.5,
RP11-1396O13.15, LSM3P5, MROH9, RP11-40H19.1, RP1-169P22.2, RP11-409C19.2, CTC-457E21.10, RP11-109N23.5, AC068135.1, RP11-185J20.2, RP11-642E20.2, EI24P4, RPL37P25, CKS1BP5, FCF1P3, CTB-179I1.1, OR52A1, RP11-45D17.1, RP11-301G23.1, CDCA4P3, DEFB106A, MTNR1B, OR5BS1, AC084121.14, RPA2P2,
RP11-571E6.1, MTND4P33, ELL2P4, RP13-644M16.2, CYP1D1P, RP11-1365D11.1, OR7D4, RP11-94P11.3, RP3-425P12.4, AC005040.3, RBM17P1, RP11-760D2.9, RP11-491H9.3, CEP57L1P1, RP4-717M23.2, SERBP1P3, ARL2BPP3, SETP16, RP11-307I2.1, RPL22P19, CHEK2P5, CTD-2555K7.3, H3P12, NPIPB8, RP11-507D14.4,
RP11-383G10.1, MTND4P2, RP11-212D19.5, CRIP1P2, RP11-1166P10.6, GUCY2F, ZNF970P, AC005033.6, ZNF519P3, MTND4P34, EDDM3B, RP11-496D1.2, RP11-734E19.1, MPPED1, MRPS16P2, RP11-386D6.3, TGM7, RP11-345E19.2, WBP11P1, AP000949.1, BEND7P1, RP11-336F14.1, RP11-197P3.1, RP11-11L12.2, RP4-654H19.2,
RP11-57G22.1, ANP32BP2, RXFP2, RP11-317B3.2, RP11-829H16.1, CBX1P3, MCHR2, TCP1P1, NXNP1, ARIH2P1, RP5-1158E12.2, RPS7P7, RP11-1114A5.6, ARMH2, RP11-20E23.1, RP11-710N8.3, RP11-517P14.7, NXPH2, RP11-261B23.2, TOX4P1, AC016696.1, AF241726.2, NANOGNBP1, HSPD1P8, SPAM1,
RP11-1113C11.2, RP11-167P23.2, AC092106.2, RP11-395M19.1, CTC-260E6.12, CTD-2110K23.1, RP11-37J13.1, EPCIP, IGHVII-43-1D, CES5A, RP11-219H23.1, CTD-2089O24.2, RP11-108N13.1, KRTAP24-1, DPPA5P1, RP13-177J6.4, LINC03043, RP11-175B9.2, SYNDIG1L, RP11-1109M24.12, RP11-345I18.4, BNIP3P25, OR6C75, OR52N3P, MTND5P1

Transcription factor: TFAP2D (transcription factor AP-2 delta)
